Gene set: MP_DECREASED_RETROPERITONEAL_FAT_PAD_WEIGHT
Species: Mus musculus
Database: MSigDB 2026.2.Mm, Mammalian Phenotype Ontology
Description: less than average weight of the encapsulated adipose tissue found on the dorsal side of the peritoneum
Exact source: MP:0009305

Members (25):
Cidec Nr1h4 Rcan2 Adig Arv1 Alkal2 Plin1 Plvap Npr3 Ppargc1a Slc27a5 Gpam Npy6r Coprs Npffr2 Esrra Prcp Pparg Eif4ebp1 Bscl2 Asap1 Gng3 Rps6kb1 Ccny Mstn
